Set: VMRCRCZ
Species: Homo sapiens
Database: Harmonizome dataset CCLE Cell Line Gene CNV Profiles
Description: Human renal carcinoma cell line. (BRENDA Tissue and Enzyme Source Ontology, BTO_0003715)
Set type: cell line
Association: gene-cell line associations by copy number variation of gene across cell lines
Measurement: copy number variation by microarray

High copy number (529):
CTTNBP2NL, EFNA5, PCDHA1, PCDHA9, PCDHA4, PCDHA7, PCDHA8, PCDHA6, PCDHA10, PCDHA5, PCDHA3, PCDHA2, TYW1B, STAT1, WNT10A, WNT6, CDK5R2, CYP27A1, PRKAG3, NHEJ1, MIR3131, SLC23A3, CRYBA2, LINC00608, FEV,
CFAP65, IHH, LOC100129175, MIR375, MIR3132, CHPF, ASIC4, DES, SPEG, GMPPA, ABCB6, DNPEP, RESP18, RETREG2, ZFAND2B, CNPPD1, MIR4268, TTLL4, CNOT9, STK36, RNF25, ZNF142, PLCD4, BCS1L, LINC01963,
MREG, AAMP, GPBAR1, PNKD, TMBIM1, CATIP, ARPC2, SLC11A1, CTDSP1, MIR26B, VIL1, USP37, TMEM198, ATG9A, GLB1L, STK16, TUBA4A, DNAJB2, ANKZF1, PTPRN, TUBA4B, MIR153-1, SLC4A3, CXCR1, MIR4776-1,
MIR4776-2, LOC100130451, ABCA12, LINC00607, INHA, STK11IP, OBSL1, CXCR2, CXCR2P1, RUFY4, FN1, TNP1, IGFBP2, SMARCAL1, PECR, RPL37A, TMEM169, IGFBP5, MARCHF4, XRCC5, PTH2R, COL6A4P2, BARD1, IKZF2, TNS1,
ATIC, IDH1, IDH1-AS1, PIKFYVE, CPS1-IT1, MYL1, RPE, MAP2, ACADL, UNC80, KANSL1L, CCNYL1, MIR4775, FZD5, PLEKHM3, VWC2L-IT1, MIR548F2, VWC2L, CRYGC, CRYGB, CRYGD, CRYGA, LOC100507443, LANCL1, CPS1,
METTL21A, CREB1, LOC200726, MDH1B, MIR3130-1, FASTKD2, MIR3130-2, CPO, DYTN, EEF1B2, SNORA41, SNORD51, CMKLR2, NDUFS1, INO80D, ZDBF2, ADAM23, MIR2355, KLF7, CARF, CYP20A1, ICOS, GCSHP3, MATN3, DIRC3,
CPNE4, ORC2, NIF3L1, FZD7, SUMO1, CD28, CTLA4, RAPH1, ABI2, WDR12, GAPT, CASP8, FLACC1, NRP2, CLK1, PPIL3, KCTD18, SNORD70, NBEAL1, SNORD11, SNORD11B, CASP10, AOX1, LOC100507140, BZW1,
AOX2P, SGO2, TMEM237, SPATS2L, STRADB, TRAK2, ALS2, STYK1, NOP58, PLK2, NABP1, STAT4, CFLAR-AS1, CFLAR, NDUFB3, HYCC2, MPP4, CDK15, FAM117B, GIN1, PPIP5K2, ST8SIA4, CATSPERT, SLCO4C1, SLCO6A1,
TM4SF20, SATB2-AS1, MAIP1, TYW5, C2orf69, NUDT12, FTCDNL1, CAVIN2, PCGEM1, ANKAR, NEMP2, SATB2, MACIR, MFSD6, INPP1, GLS, TMEFF2, MYO1B, CCDC150, LOC100130452, OSGEPL1, ORMDL1, PMS1, ASNSD1, SLC40A1,
PAM, RAB9BP1, C2orf66, PGAP1, IMMP2L, TRIM64, STK17B, GTF3C3, WDR35, HIBCH, NAB1, AKAP19, ICA1L, WDR75, DNAH7, MSTN, COL3A1, MIR3606, MIR1245A, MIR1245B, CWC22, HSPE1, HSPD1, MOB4, HSPE1-MOB4,
SF3B1, COQ10B, MARS2, C2orf80, PCSK1, SLC39A10, MIR4437, HECW2, MIR1258, DIRC1, MIR3129, RFTN2, MIR583, NEUROD1, LINC03122, ITGA4, NUP35, DUSP19, TSSK1B, ANKRD44, BOLL, PLCL1, YTHDC2, TFPI, DNAJC10,
FRZB, NCKAP1, PPP1R1C, ITPRID2, CHRNA1, C5orf24, CAMLG, DDX46, COL5A2, CATSPER3, RAPGEF4, MIR4461, TXNDC15, PCBD2, PITX1, SMAD5-AS1, SLC25A48, IL9, LOC340074, TSLP, MACROH2A1, PDE1A, SEC24A, ZNF804A, WIPF1,
ACSL6, CSF2, IL3, P4HA2, FKBP7, PJVK, PRKRA, TTN, TTN-AS1, CCDC141, MIR1289-2, REEP5, EPB41L4A-AS2, KCNN2, CERKL, FSTL4, TMED7, TICAM2, TMED7-TICAM2, FEM1C, STARD4, LINC01023, SRP19, CDCA7, FER,
CALCRL, LOC389332, MINAR2, SLC25A46, CXCL14, NEUROG1, VTRNA2-1, TGFBI, LINC02900, CHN1, ZSWIM2, TIFAB, DCANP1, MIR561, MIR3936HG, MIR3936, PDLIM4, SLC22A4, FNIP1, MIR933, ATP5MC3, GPR155, PLEKHA3, RBM45, OSBPL6,
RAPGEF6, EPB41L4A-AS1, SNORA13, LECT2, NREP-AS1, SLF1, HSPA4, UBE2B, CDKL3, LNPK, HSD17B4, EVX2, MAP3K20-AS1, MIR3661, HOXD13, DCP2, ADAMTS19, MAP3K20, MIR1246, LINC01116, NKAIN2, MIR4633, MIR4460, ISOC1, IL4,
SMAD5, CCNI2, SEPTIN8, IL13, KIF3A, UBE2E3, CCDC112, SKP1, PGGT1B, C5orf15, VDAC1, PPP2CA, ATF2, DTWD2, IFT70A, SLC22A5, IL5, IFT70B, TMEM232, CIRSR, SCRN3, LINC01305, SP9, SP3, LYRM7,
HINT1, FAM170A, LOC100289673, MAN2A1, CDC42SE2, AFF4, GDF9, UQCRQ, SHROOM1, LEAP2, SOWAHA, EPB41L4A, STARD4-AS1, ZCCHC10, FBXL21P, ERBB4, NREP, MAGI2, HOXD11, HOXD12, HOXD9, HOXD10, PJA2, TRPC7, MIR874,
TNFAIP8, SLC27A6, JADE2, MTX2, SEMA6A, APC, RAD50, TCF7, SPOCK1, HAGLR, HOXD4, MIR10B, HOXD3, HOXD1, HOXD8, HOXD-AS2, FSIP2, CHSY3, FAM171B, IRF1, CARINH, OLA1, SNCAIP-AS3, XTBD1, WDR36,
CAMK4, MYOT, NPY6RP, ARL14EPL, PRRC1, HNRNPA0, KLHL3, ATG12, CDO1, PRR16, ZC3H15, DMXL1, PHAX, CTXN3, SPMIP10, SAR1B, FTMT, FBXL17, SRFBP1, LOC100505841, ZNF474, PPIC, PRDM6, SNCAIP, SNX24,
GULP1, SPAG16, WNT8A, PDE11A, FAM53C, GFRA3, FAM13B, CDC25C, PKD2L2, LVRN, REEP2, LMNB1, MARCHF3, C5orf63, MEGF10, LINC00992, GRAMD2B, HNRNPA3, NFE2L2, MIR3128, LOC100130691, LOX, ALDH7A1, SNX2, CEP120,
CDC23, KIF20A, BRD8, AGPS, ITGAV, CSNK1G3, FBN2, MCTP1, EGR1, SLC36A1, MCC, SLC36A2, FAT2, NME5, SLC12A2, RGMB-AS1, ZNF300, SLC36A3, AP3S1, ETF1, PCDHB11, PCDHB13, PCDHB12, SLC12A2-DT, SNORD63,
PCDHB2, PCDHB3, HSPA9, PCDHB1

Low copy number (1700):
KCNH5, NRXN3, UGT2A2, SYCE1L, LTF, UGT2A1, CXCL13, OR56A3, OR56A5, OR52E6, OR52N2, OR56A4, OR56A1, OR52E4, SMPD1, RRP8, MRPL17, APBB1, CAVIN3, OR6A2, OR2AG2, OR2AG1, OR10A2, OR10A4, ILK,
OR2D2, OR2D3, CNGA4, TAF10, RBMXL2, ZNF214, DCHS1, TPP1, GVINP1, NLRP14, OR10A5, CCKBR, OR52I2, OR52I1, OR51E2, TRIM68, OR51F1, OR51D1, OR51E1, OR52K1, LOC100506082, TRIM21, RRM1, OR52B4, TRIM5,
TRIM34, TRIM6, TRIM6-TRIM34, OR52D1, UBQLN3, UBQLNL, OR52H1, OR51B6, OR51B2, OR51M1, OR52B6, OR51B4, OR51I1, OR51I2, C11orf40, OR56B1, OR52N4, BRIP1, ULK4, MCM3AP, DCAF6, OR51Q1, MCHR1, MORN1, TMEM154,
LRP10, C11orf42, TRIM3, FHIP1B, TM9SF2, TIMM10B, OR56B4, OR52B2, OR52W1, ARFIP2, OR51S1, OR51F2, OR51T1, OR51G2, OR51G1, OR52K2, OR52R1, OR52M1, MMP26, OR51L1, OR52J3, OR52E2, HBE1, HBBP1, OR52A1,
HBD, HBB, OR52A5, HPX, EEF1DP3, OR52N1, OR52N5, GRAP, TRIM22, PRUNE2, OR51V1, HBG1, OLFML1, LHX3, QSOX2, ZNF215, SYT9, NOTCH1, HBG2, OR52L1, ROBO2, PPFIBP2, DNHD1, OR52E8, LCN9,
SOHLH1, TMEM250, LCN1, OBP2A, LINC01502, PAEP, UBAC1, C8G, LCNL1, CLIC3, PTGDS, LCN12, PAXX, DPP7, LCN8, LCN15, DIPK1B, SNHG7, LOC100128593, LCN6, SNORA17A, SNORA17B, LCN10, CCDC183, CCDC183-AS1,
TMEM141, ZMYND19, DPH7, STIM1, BRD3OS, FCN2, FCN1, MIR3689D2, MIR3689D1, MIR3689C, MIR3689B, MIR3689A, MIR3689F, MIR3689E, TRIM16, UVSSA, PTGER4P2-CDK2AP2P2, ENTPD2, MAN1B1-DT, LINC02908, FUT7, UAP1L1, NPDC1, ABCA2, MAN1B1,
SAPCD2, GLT6D1, AGPAT2, EGFL7, MIR126, MIR4674, FBXW5, LRRC26, MIR3621, AJM1, EDF1, MAMDC4, RABL6, MIR4479, PHPT1, MIR4292, ARRDC1-AS1, ARRDC1, GRIN1, KCNT1, CAMSAP1, TRAF2, ENTPD8, NSMF, ANAPC2,
RNF208, TMEM203, NDOR1, CIMIP2A, RNF224, SLC34A3, CYSRT1, STPG3-AS1, TUBB4B, TPRN, SSNA1, STPG3, NOXA1, NRARP, NELFB, DNM3, FARSB, MPPED1, ITGA8, MRPL41, MIR602, EHMT1, SEMA6D, RNU6ATAC, LOC401557,
RHD, MYMK, FAM163B, FAM27B, RPL7A, CACFD1, ADAMTS13, SURF1, SURF2, SURF4, SURF6, MED22, SNORD36A, SNORD36C, SNORD36B, STKLD1, SNORD24, REXO4, SLC2A6, OBP2B, GBGT1, BANP, PNPLA7, MOGAT1, CCDC140,
KCNE4, GTF3C4, TTF1, ZNF815P, EPHA4, FAM27C, MIR4669, ENTR1, PMPCA, C9orf163, INPP5E, SEC16A, OLFM1, COX4I1, AQP7P1, DBH, GLDC, PPP1R26-AS1, RALGDS, NACC2, ACSL3, DDX31, BARHL1, MED27, SGPP2,
SARDH, WDR5, PAX3, RXRA, ADAMTSL2, CFAP77, GUSBP15, PPP1R26, BTF3, UTP15, ANKRA2, TMEM174, FOXD1, PITPNC1, GTF3C5, CELP, MRPL44, SERPINE2, SCG2, SPACA9, SETX, FAM74A3, SPATA31A3, ZNF658, BRD3,
TMEM171, MIR4804, PMCHL2, PIERCE1, MRPS2, H3P6, LOC646736, MIR4803, ENC1, GCNT4, HEXB, GFI1B, TSC1, RPS23, ZCCHC9, NTNG2, AP1S3, WDFY1, MAP1B, SRGAP1, FAM151B, MTRNR2L2, DHFR, CRHBP, AGGF1,
ZBED3, SNORA47, S100Z, F2R, NCRUPAR, OTP, CARTPT, SNORD62B, SNORD62A, PRRC2B, PLPP7, UCK1, POTEM, TNPO1, PTCD2, MRPS27, AK8, GFM2, NSA2, OR2J2, POMT1, ABO, SCARNA18, MIR3977, CEL,
ATP6AP1L, ANKRD34B, MCCC2, QRFP, LINC02907, CMYA5, F2RL2, BHMT, BHMT2, DMGDH, MIR5003, TENT2, JMY, LOC644936, LOC100272216, SPZ1, OR1J4, OR1J2, OR1J1, OR1L8, OR1N2, OR1N1, PHC2, ZNF362, MIR3605,
ZSCAN20, GTF2H2C, GTF2H2C_2, WDR41, BDP1, TRIM62, AK2, AZIN2, HPCA, TMEM54, GRAPL, FAM78A, SORCS3, AIF1L, FCHO2, FOXD4L5, GTF2H2B, SMA4, SERF1A, SERF1B, SMN2, SMN1, TMEM167A, FAM169A, HMGB4,
OR1L4, OR1L3, OR1L1, POLK, POC5, HMGCR, LHX2, MIR601, CRB2, CUL3, ODF2, CERCAM, SLC25A25-AS1, PTGES2-DT, PTGES2, TTTY11, BBLN, GAPVD1, COQ4, SLC27A4, TRUB2, MIR219A2, MIR219B, SWI5, URM1,
GOLGA2, FAM124B, MIR600HG, MIR600, STRBP, GPR21, KGD4, CDK7, CCDC125, CENPH, TAF9, CCNB1, ACOT12, SLC30A5, ZFYVE16, THBS4, MSH3, MORN5, NDUFA8, ZBED3-AS1, PTGS1, LHX6, TBCA, MRRF, RBM18,
SCAMP1, S100PBP, ZBTB26, ZBTB6, FNDC5, RNF19B, GUSBP3, IRF8, ANKRD20A1, SNORD90, DNLZ, CARD9, CSMD2-AS1, OR5C1, OR1K1, OR1B1, OR1L6, OR1Q1, MIR4722, MIR4439, TOR4A, F2RL1, GLE1, LRR1, RPS29,
RPL36AL, MGAT2, DNAAF2, SLC25A25, NAIF1, RABEPK, HSPA5, FIBCD1, RPL35, WDR38, GOLGA1, ARPC5L, CIZ1, LOC642236, MIR199B, MIR3154, EEIG1, DPM2, PIP5KL1, ADGRD2, NR5A1, NYAP2, ST6GALNAC4, ST6GALNAC6, LINC01599,
MARVELD2, RAD17, VCPKMT, NEMF, ARF6, KLHDC2, ZER1, C9orf78, MTX3, RASGRF2, POLE2, KLHDC1, NHSL3, YARS1, LOC100129034, OR11H12, NRON, TSLIG1, RBBP4, ZBTB8B, TINAGL1, NUP214, LINC01226, PDCL, RC3H2,
FAM229A, TSSK3, PEF1, XRCC4, BSDC1, DKFZP434A062, GPSM1, OLFML2A, ZBTB43, MIR2861, CDK9, MIR3960, FPGS, CFAP157, MIR3911, PTRH1, STXBP1, TTC16, SH2D3C, TOR2A, SNAPC4, MEGF9, CDK5RAP2, ACOT6, PNMA1,
FAM74A1, ZNF410, DNAL1, ACOT4, ENTPD5, PTGR2, ZBTB34, FCF1, PROX2, AREL1, RPS6KL1, YLPM1, DLST, DNM1, FOS, MIR4709, NPC2, ISCA2, PGF, LINC01220, NEK9, TMED10, JDP2, MIR181B2, MIR181A2,
MIR181A2HG, AK1, MIR4672, LINC01588, NUMB, ANGPTL2, CD180, PSEN1, ZDHHC12, LOC100506100, SH3GLB2, PKN3, DOLK, SPOUT1, TBC1D13, ENDOG, PHYHD1, LRRC8A, ADAM20, ZC2HC1C, EIF2B2, MLH3, FABP3, RIOX1, ACYP1,
HOMER1, NTMT1, ASB6, PTGES, TOR1A, TOR1B, MIR4673, MIR4478, SYNC, LHFPL2, TMEM253, LOC642426, GGTA1P, LINC00641, HCRTR1, FAM167B, ZBTB8A, ZNF366, OR11H2, SERINC2, TMX1, HDAC1, LINC00640, MARCKSL1, OR5AU1,
L2HGDH, BBOF1, ALDH6A1, MAPKAP1, NEK6, ADAM20P1, FERMT2, SLC7A7, HAPLN1, RPL12, SNORA65, ZNF79, ENG, RAPGEF1, EXOSC2, DCDC2B, CCDC28B, EIF3I, IQCC, TMEM234, MTMR9LP, CKMT2, LOC100288842, PSMD5, MIR4505,
GPATCH2L, LCN2, SOS2, DYNC2I2, SPTAN1, SERPINA4, SERPINA5, SERPINA13P, SERPINA12, SCAI, SERPINA9, SERPINA11, AMBP, SYNE3, TCL6, TCL1B, TCL1A, MMP14, GLRX5, SCARNA13, SNHG10, MRPL52, KIF12, CADM2, RABGAP1,
RPGRIP1, RAB2B, TOX4, METTL3, SNORD8, SUPT16H, SNORD9, ZCCHC17, SNRNP40, OR10G3, MIR4254, DCAF4, SALL2, NKAIN1, LINC00963, MED6, COL16A1, LINC02913, C9orf50, SET, IER5L, KYAT1, NUP188, OXA1L, SERPINA1,
EAPP, CTU2, LOC145474, COL5A1, SREK1IP1, MAP3K9, SHISAL2B, CFL2, TMEM268, ATP6V1G1, ACOT2, ANKRD31, MIR455, TMEM39B, PTP4A2, PBX3, SGPP1, WDR89, ZNF219, RNASE7, RNASE8, ARHGEF40, SLC39A2, GPR107, TPPP2,
NDRG2, DICER1, MIR3173, PSMB7, SEL1L, NCS1, OR4K1, RBM25, LCK, LRRC37A5P, GNG10, UGCG, MIR4668, SHOC1, SUSD1, DMAC2L, CDKL1, LOC100272217, VRTN, SYNDIG1L, SLC2A8, ABCD4, ABHD12B, VSX2, KHDRBS1,
ERH, SLC39A9, IRF2BPL, DAD1, CIPC, PTGDR, PLEKHD1, PTGER2, EXD2, ADAM21, SUSD6, LOC100289511, SRSF5, SLC10A1, CCDC177, NIBAN2, TXNDC16, GNPNAT1, LRSAM1, OR4K14, TXLNA, PRDM12, CKMT2-AS1, CRAT, FBXW2,
SERPINA6, CUTALP, DOCK10, OR4K15, NBPF22P, TGFB3, OR4M1, PPP6C, IGBP1P1, SERPINA3, SPOCD1, SPTSSA, COQ6, FAM161B, SLC46A2, NR6A1, RBMY1A3P, VTI1B, ARG2, RDH11, PIGH, KLF4, ZFYVE1, ADGRB2, MIGA2,
DOLPP1, PHF19, POLE3, ALAD, HDHD3, SNORD56B, FRMD6-AS1, HNRNPC, BSPRY, C9orf43, OR13C4, PRRX2, OR13F1, FOXD4L3, CRSP8P, CENPK, NLN, PPWD1, RGS7BP, TRAPPC13, TRIM23, ZNG1E, KPNA6, RNASE1, RNASE6,
EDDM3B, METTL17, MBIP, GARNL3, ASS1, AP3B1, PIP4P1, APEX1, KLHL33, OSGEP, OR4K17, OR11H4, OR4N5, SNORD126, TTC5, RPPH1, CCNB1IP1, RNASE10, PNP, EIF2S1, PLEK2, RNASE2, OR11H6, OR4K2, RBMY3AP,
OR11G2, RNASE12, TEP1, OR4K13, PTCSC3, EDDM3A, PPP2R3C, MAP4K5, RTRAF, PSMA6, PYGL, OR13D1, TRIM9, LOC286367, OR13C9, INSM2, CERT1, BMP4, MIR5580, ADAM21P1, COX16, SYNJ2BP, NID2, LINC00474, C5,
ERO1A, SLIRP, SLIRP-OT1, DIMT1, ALKBH1, SPTLC2, EDIL3, SNW1, ERG28, CCNH, PTPA, TNFSF15, SNORD138, COX7C, IFT43, BRINP1, NFKBIA, RALGPS1, GSC, TEX21P, HS1BP3, SNX6, LRRC74A, VASH1, PPP3R2,
RNF20, RAD23B, TTC9, TNFSF8, FLVCR2, NOXRED1, TRAF1, MIR1260A, NGB, SLC31A2, FKBP15, PCNX1, PRPF4, RNF183, LOC100303749, CDC26, HTR1A, RGS3, WDR31, OR13C3, OR13C8, OR6S1, TTLL11, SGTB, OR2K2,
LOC100505478, PPP2R5E, LIX1, ERAP1, DIO2, MIR147A, LRMDA, GSN, NKX2-8, NKX2-1, FGF7P6, SFTA3, MIR548Y, SNORA70C, TRIM32, ATP6V1D, LOC100132352, MVB12B, BRMS1L, RNASE9, ARHGEF28, RNASE11, TLR4, OR4K5, OR51A7,
SEC23A, ATL1, GEMIN2, ZDHHC22, OR4Q3, FUBP3, PIEZO1, RPL10L, NIPSNAP3A, NIPSNAP3B, RNASE3, SSBP2, CNIH1, CGRRF1, GMFB, CDKN3, CNTRL, GNG2, SYNJ2BP-COX16, TMEM161B-DT, KIF2A, MIR4280, PNN, KIAA0586, DACT1,
TIMM9, TOMM20L, PSMA3, SNORD103C, PAPLN, SDC3, CHURC1, GPX2, LNPEP, RAB15, MIR4706, FNTB, LOC100506321, CHURC1-FNTB, AKAP5, ZBTB25, L3HYPDH, GPR135, DHRS7, ZBTB1, HSPA2, PPP1R36, CYP4F30P, NME7, MTHFD1,
ESRRB, DICER1-AS1, ANGEL1, SMC2, PGAP4, RDH12, MIR9-2, MIR9-2HG, FRRS1L, ACTL7B, ACTL7A, MIR32, TMEM245, ABITRAM, CHD8, GSTZ1, POMT2, TMED8, SAMD15, RIOK2, VIPAS39, AHSA1, OR10G2, SLC31A1, FAM177A1,
FAM225A, SERINC5, C14orf132, TXN, OR4E2, TXNDC8, ARHGAP5-AS1, SNORD127, PUM1, TAL2, STOM, PAX9, ZFP37, RHOJ, FSCB, ABHD4, ISM2, DDHD1, GSKIP, USP20, ATG2B, TRAPPC6B, LRRC70, SLC25A21-AS1, ERAP2,
LMX1B, MAX, PRORP, SAV1, RALGAPA1, DCAF5, LINC01554, GPR150, SPATA9, INIP, RFESD, GLRX, ARSK, RHOBTB3, ZFP36L1, LINC00520, TBPL2, WDHD1, SOCS4, MAPK1IP1L, FBXO34, DLGAP5, TMEFF1, CAVIN4, MSANTD3-TMEFF1,
PSMC6, STYX, MIA2, GRIN3A, LGALS3, RAB14, LOC100288846, SIX1, ARID4A, SNORD103B, SNORD103A, ACTR10, GPR33, SIX6, MIR4708, C14orf39, ZNF618, FUT8-AS1, CCDC175, JKAMP, CFC1, SNX30, PTPN21, RNASE2CP, BAAT,
ZNF189, MRPL50, ALDOB, PAPOLA, AK7, G2E3, ABL1, GPHB5, LOC642929, ELP1, ERBIN, ANKRD20A4P, RNF180, BATF, AQP7P3, PARP2, ZFYVE26, WHRN, CAST, AKNA, STON2, CCDC198, NAA30, AP5M1, ANG,
RNASE4, FKTN, CLEC14A, SSTR1, SNORA79, RNASE13, LOC100133050, SPATA7, MIR3660, MUSK, PCNX4, NIN, FNBP1, KTN1, KTN1-AS1, STX17-AS1, RPL13AP3, MIR4308, MSANTD3, GALNT16, SLC8A3, MIR548D2, MIR548AA2, CLDN14, RASA1,
SIX4, TRMT5, SKIC3, TTTY18, TTTY19, PSMA3-AS1, TMEM161B, CDC50B, ZC3H14, CCDC196, MIR624, DTD2, PLEKHG3, LOC100506071, MATN1-AS1, TMEM38B, LTBP2, PDE8B, TMEM260, GPR137C, LOC642366, ISL1, LINC01148, PTPN3, FLRT2,
CTNNAL1, STRN3, PPM1A, MIR4503, BAZ1A, ZNF483, PTGR1, ECPAS, DAB2IP, EGLN3, SLC35D2, TNC, FRMD6-AS2, FKBP3, EXOC5, FSD1L, GTF2A1, DORIP1, FAM174A, SLC44A1, ESR2, LAMC3, XPA, NCBP1, MIR2278,
CCDC180, MIR3074, MIR24-1, MIR27B, MIR23B, CETN3, OR4L1, DNAJC25, DNAJC25-GNG10, OTX2, TTC8, FAM81B, SPTB, LOC100289230, HSDL2, ATG14, SAMD4A, KLHL28, GCH1, TEX10, MIR5586, GARIN2, ANP32B, HEMGN, TRMO,
MIR4707, RBM23, C14orf93, HAUS4, PRMT5, AJUBA, SREK1, FBXO33, FOXE1, SLC38A6, TDP1, TMEM229B, ORM1, LINC01550, MECR, COCH, HISLA, MATN1, SYNE2, SCFD1, ESM1, GZMA, GZMK, ARMH4, AP4S1,
HEATR5A, HECTD1, LOC100132781, FAM225B, CTSV, HABP4, SRP54, ZNF367, ZNF782, ZNF510, LINC01551, FOXG1, LOC441455, PRXL2C, MCIDAS, CCNO, MIR449C, MIR449B, MIR449A, GPX8, SIPA1L1, DHX29, RNF138P1, BDKRB2, LOC158434,
ARHGAP5, HSD17B3, MEF2C, GAS2L1P2, TDRD7, TMOD1, SUGT1P4-STRA6LP-CCDC180, LOC100499484, TSHR, LINC00648, FANCC, POLR3G, MBLAC2, PARP8, IPO11, PRPF39, PSMB5, CDH24, CEBPE, PSMB11, CHD1, CALM1, STX17, ALG2, SEC61B,
SLC7A8, SMOC1, PALS1, REM2, MNAT1, NANS, HSPB3, SNX18, GALNT12, LINC03033, PSMC1, TMEM200B, GPR65, MIS18BP1, TRMT61A, TUNAR, CKB, BAG5, COA8, BCL2L2, PPP1R3E, HOMEZ, PABPN1, BCL2L2-PABPN1, MIR208A,
MYH7, MIR208B, SLC22A17, IL25, CMTM5, EFS, MYH6, FOXA1, NGDN, EIF5, SNORA28, ZNF883, MTREX, TRIM14, MIR5687, ARRDC3-AS1, ARRDC3, CDC14B, ANKS6, ANKRD9, MIR4309, MIR2277, CDC20B, NR2F1, PELO,
ADAMTS6, ZFYVE21, XRCC3, KLC1, LINC00092, RD3L, COL27A1, NR4A3, FNIP2, C14orf180, TMEM179, CACNA1B, TSTD2, PRKD1, PELI2, LYSMD3, GBX2, FANCM, CYLC2, ACIN1, TGFBR1, LINC00605, TNFAIP2, KDM4C, ERP44,
MIR4307, GPR68, NRDE2, DENND1A, ATP5MJ, SRSF4, PLPPR1, PTPRU, CLMN, OR13C5, PLEKHH1, VRK1, SLC71A3P, LOC100288069, MOK, IL31RA, CINP, ZNF839, PLPP1, TMEM63C, DDX4, PPP1R13B-DT, MIR4420, TOGARAM1, PPP1R13B,
ERCC6L2-AS1, LOC158435, TC2N, CATSPERB, MIR4710, VESTAR, INF2, ADSS1, ZBTB42, AKT1, SIVA1, FBP1, FBP2, FOXN3-AS2, TDRD9, PPP2R5C, ITGA2, LINC02914, SNORD99, SNORA61, SNHG12, SNORA16A, SNORA44, DRC11, RAB42,
ASB18, RNU11, TAF12, TUBBP5, ACTBL2, OPRD1, EXOC3L4, LINC00239, TRNAU1AP, LOC100129316, OR4N2, MIR1247, DIO3, DIO3OS, HIF1A-AS2, MARK3, DPF3, EML5, PRSS45P, OR13C2, EPB41, LINC00642, TMEM121, AP1G2, ZFHX2,
THTPA, JPH4, LPAR1, TBC1D2, DHRS2, ANKRD55, LOC440896, WDR20, HSP90AA1, IL6ST, ABCA1, FRMD6, NR2F1-AS1, TECPR2, DGLUCY, SNORA11B, MIR548AE2, KIF26A, ASPG, MIR203A, MIR203B, CWC27, CRIP1, CRIP2, TEDC1,
MTA1, TEX22, PPP4R3A, LINC01501, CEP170B, PLD4, AHNAK2, GPR132, CDCA4, MIR4290, YTHDF2, LDC1P, MIRLET7F1, MIRLET7A1, MIRLET7D, GMEB1, SLC71A2, LINC02603, NUTM2F, SERTAD4BP, ANKRD19P, BICD2, MIR4291, BARX1, PTPDC1,
POTEG, PTBP3, GTF2H2, C14orf119, KIAA1958, NDUFB1, VCAN, CPSF2, ATXN3, RTN1, INVS, FAM120AOS, FGD3, NINJ1, DIO2-AS1, XKR8, SNORA84, MIR3651, LINC00475, NOL8, RPA2, PPP1R8, SCARNA1, EYA3, THEMIS2,
MIER3, LOC100128361, GOLGA5, ATP5IF1, BTBD6, PACS2, DNAJC8, SETD9, STX12, CORO2A, MIPOL1, RCOR1, SLC25A47, EML1, SNORD113-1, MEG8, SNORD113-2, SNORD114-1, SNORD114-6, SNORD114-5, SNORD114-4, MIR337, MIR136, MIR665, MIR493,
MIR2392, MIR433, MIR432, MIR431, SNORD113-9, SNORD113-4, SNORD113-5, SNORD113-6, SNORD113-7, RTL1, MIR127, SNORD114-3, SNORD114-2, NUDT14, JAG2, MED18, DLK1, CLBA1, OTX2-AS1, LOC286370, KCNK13, OGN, ZNF169, HHIPL1, GPBP1,
DHRS4L1, FOXN3-AS1, AMN, LINC00645, LOC647859, LINC00639, ASPN, POU5F2, TRIP11, LOC100132077, DMRTA1, SLC25A29, MIR345, SESN2, DHRS4-AS1, SUSD3, FAM120A2P, COX8C, LYSET, MOAP1, GON7, UBR7, AOPEP, CHGA, ITPK1-AS1,
DPH3, OXNAD1, LOC100128076, DAZL, OMD, IPPK, SLC38A9, BRF1, IFI6, NOVA1, MAP3K1, BEGAIN, MIR379, SNORD114-31, SNORD114-30, MIR411, MIR380, SNORD114-27, SNORD114-28, SNORD114-29, MIR299, BDKRB1, LOC100129345, LAPTM5, WARS1,
EVL, DEGS2, ERCC6L2, SNORD114-14, SNORD114-8, SNORD114-9, SNORD114-7, SNORD114-19, SNORD114-18, SNORD114-13, SNORD114-12, SNORD114-11, SNORD114-10, SNORD114-17, SNORD114-16, SNORD114-15, ADCK1, C9orf152, DIRAS2, LRFN5, MIR770, MEG3, PHACTR4, LOC100507346, FUT8,
KCNK10, SYT16, NRL, CPNE6, CTSG, GZMH, GZMB, FGR, ZNF484, CMA1, ACTN1, CBLN3, SNAPC1, RIPK3, SMPDL3B, MIR1185-2, MIR376A2, MIR376A1, MIR1193, MIR1197, MIR376C, MIR376B, MIR494, MIR889, MIR539,
MIR495, MIR300, MIR381, MIR323A, MIR654, MIR543, MIR758, MIR1185-1, MIR487B, MIR329-2, MIR329-1, LGMN, FAM120A, PHF2, YY1, SLC35F4, EFCAB11, WNK2, BTBD7, PTAFR, HNRNPK, QNG1, MIR7-1, SLC28A3, MIR3714
